Organism: Homo sapiens
Source: Harmonizome dataset COMPARTMENTS Curated Protein Localization Evidence Scores 2025
Set type: cellular component
Association: protein-cellular component associations by integrating evidence from manual literature curation
Measurement: association by literature curation

Genes (1000):
USP17L30, CPEB4, CPEB2, CFH, DLGAP5, NPC1, TMEM168, FUBP3, MCL1, SORBS1, ACSS2, ZBTB7A, DNPH1, BOK, PPT1, LMX1B, ADAM19, PLTP, SAMSN1, UNKL, ADCY10, ACACB, BPNT1, SERPINB3, FAM76B,
ELP6, SPRYD4, DONSON, ZNF418, SPDL1, SUPV3L1, ADAP1, KLHL15, ZNF655, N4BP2L2, WDR12, WDR11, TUBA1C, PCID2, AIF1, LGALS12, MYLK2, EEF1A1, TRIM7, YBEY, FMR1, RGS2, CDK2AP2, FAT1, BCL2L12,
STIP1, CDIP1, ERH, HOXA5, TYMS, WWP2, CTSG, AFF2, LYN, IFFO1, CHCHD2, ZNF513, DYNLT3, DMRT1, YWHAQ, YWHAB, YWHAG, YWHAE, ROCK2, EIF5AL1, ZNF750, PPIA, RBM20, TH, DCTN1,
KNTC1, BROX, AICDA, NRDE2, C1QBP, PMAIP1, GADD45B, GADD45G, CALR3, PTPN22, SAMD1, DYNLL1, CATIP, TGFB1I1, MRPL19, PHLPP1, CALB1, ZNF83, HOPX, HELQ, SERPINA3, CSRNP2, FOXE1, FOXE3, TCP10L,
CDY1, C2CD4B, PREB, HESX1, APBB2, TRIM52, MAB21L2, ZFHX2, PRIMPOL, PAGE4, ITSN1, SRP54, CTBP2, SH3BGRL, CAMTA2, CDK11A, CDK11B, SCRN1, SLC52A3, SCX, VPS25, SCML2, NOX4, NAA20, PTGIS,
PDE2A, CNOT12, DSCC1, PAWR, PIH1D1, S100A11, S100A12, TCTN3, ZFPL1, TESPA1, USP17L28, HDAC11, ZBP1, AHDC1, PLAA, ZNF703, NUP93, MGRN1, CHFR, IGFBP3, CLIC4, BRDT, BRD3, OCRL, PPAN-P2RY11,
GNA13, OGDH, DAZ1, CUX2, LDLR, PWWP2A, MAGEA2B, NPAT, EBF3, ENDOV, SPTBN4, POLDIP2, YTHDF2, DUSP21, FBXO38, SSUH2, TTBK2, ACBD6, HYLS1, TRIP6, NEK3, CCDC9, CAV2, JMJD7, JMJD8,
APPL1, APPL2, SIGMAR1, ZNHIT3, TBPL2, DTWD2, DTWD1, KRT14, ZFP69B, MEPCE, NDUFA13, HSPB2, HSPB1, PDCD5, ZNF675, WDR76, RABL6, TIGAR, EIF4ENIF1, BAG4, ZNF385B, NAP1L4, KANK1, MAPK15, AZIN2,
TBC1D20, ALOX5AP, ALOX15B, IMPDH1, LRRFIP1, PCYT1A, UFM1, FAM53B, DDX6, GABPB2, ACAD11, USP17L2, PAFAH1B1, MT1X, STARD9, MT1E, MT1F, MT1G, MMP2, SLC5A5, PURA, LOC102724428, FGF12, FGF10, GEMIN7,
ZC3H3, UBIAD1, GCM1, GCM2, PKM, NAT14, ASAH1, MIPOL1, TRPM6, BCAS3, USP17L29, USP17L26, USP17L27, USP17L24, USP17L25, CECR2, FER, ANKRD2, NDUFAF6, SVIL, FLCN, AGBL5, AGPAT3, CCNF, ST18,
ADRA1B, NELL1, GEMIN6, KIF18A, TGM2, EIF3E, MKKS, RALY, DNAJB8, INPP5K, PUS7, OSER1, HOXD12, STRADB, KCTD5, USPL1, CDAN1, PFN1, TNMD, CLN3, MYOZ1, EPPK1, KLHL20, ZNF396, LPP,
DMWD, PSEN2, ASCL2, ASCL3, ASCL1, ZFP36, LOXL3, SNX10, PXK, ZFC3H1, GPRASP2, XPO7, GIT2, SPARC, TDRP, PRDX5, PRDX1, PITX1, AXIN2, IFI27, ACAD9, MAFA, MAFB, CYGB, TSC2,
TRAF6, METTL18, METTL16, DUS1L, GK, DHRS4, METTL21C, SETD4, CTDNEP1, WAS, RNASE1, RNASE3, PANO1, BLOC1S2, SIMC1, ATRAID, RBM33, RBM38, TP53INP2, ZNF35, ZNF804A, RBPMS2, ZC4H2, NCK1, ZNF263,
ZNF268, FTSJ1, TPPP, FAM110A, SNTG1, STK36, STK38, MAP2K2, MAP2K1, BRPF3, TMC6, TMC8, VCX, PBX2, DNAJA3, ANAPC13, LGALS9, PTGS2, EVI5, RASSF1, TTC4, PRDM10, PRDM11, ZFP36L1, ATOH7,
CMTR2, CDK10, CNOT6L, PTK2, DDX27, RAB3IP, TRUB1, NT5C, GNAS, CRYGC, WWC1, RFX6, ACTR3, ACTR2, QTMAN, LARP6, EIF1, S100A5, S100A7, S100A6, TCFL5, BIRC2, ZNF341, GTPBP3, ANKK1,
STC1, NEUROG3, SGTA, PFDN2, PFDN4, DTNB, PDE4DIP, LATS2, HMGN2, NUDT16L1, MAD1L1, ZGRF1, SAXO6, MDM2, KHDC3L, PARP16, ZNF451, RABGAP1L, FBXW7, TGFBR1, TUB, TOR1B, PER3, PNKD, CAMK1D,
TDRD9, EIF4G1, TLK2, USP50, RPL30, ATF7, MDFIC, WRNIP1, TSC22D1, SAV1, FGFR2, FGFR1, STRA8, FMN2, TNFAIP1, DEFB106A, DEFB106B, GFI1, HINFP, SLC39A9, MYEF2, OOEP, CCDC85B, MIDN, PIBF1,
SIRT5, FSD1, ARHGAP11A, WNK1, SLC30A9, SLC30A1, EML3, ZNF711, ASB10, PML, NOL3, PRX, TBR1, NUDT1, NUDT3, NUDT5, NUDT6, RPLP0, CACNA1A, CDY1B, ABCF1, PAX1, LRCH4, MBD3L2, RNF43,
DCUN1D5, FOXR1, KBTBD6, ALS2, LRRC59, LMO7, CDKN2B, SKOR2, PHB2, NME7, NME1, ZNF37A, GSKIP, MCM9, TMF1, ZBTB40, TREX1, STRIP1, AMBRA1, PNMA1, SRP14, BOLA2B, SOX18, PDLIM4, PDLIM2,
TNK2, QKI, RTN4, IER3, MBLAC1, TNNI2, LSM1, RAX, CRBN, MUC1, DNASE1L3, ATE1, MAGEA2, MAGEA1, TRIM16, BTK, ATXN2L, UMPS, PRICKLE1, PRICKLE4, LOC102724560, MN1, AKR1C3, MOCS1, CELF3,
PLCG1, CLU, ATP11B, SACK1G, BNIPL, BNIP1, EGFR, WDR83, IMPDH2, ZNF501, CCNB1IP1, ZBTB5, HMGXB4, ZCCHC4, NECAB3, CSRP1, RAP1GDS1, MVP, ZNF10, PLEKHG4B, P3H1, SOX8, STAU2, LDHD, RNF11,
TPRN, HLCS, IPO13, TMEM147, FOXL1, RTKN2, NDRG1, SRSF1, TIPARP, CRY1, AKAP6, CETN3, LTC4S, USH1G, ZNF91, KLK1, MICAL2, ACTRT1, CPNE7, ZDHHC19, ELAVL1, SPSB3, RALGDS, TXLNG, FAM170A,
SLFN14, FOXD4, SLFN12, KLHL31, TMEM97, PEX2, ACHE, SVEP1, TSSC4, RRAGA, PTPRE, PTPRN, WDR37, EIF4A1, ZBTB16, TRIM69, SERTAD3, DHCR24, WASL, CLEC3B, DSG1, BICD2, CUL5, CUL7, MEOX2,
PA2G4, VBP1, TMEM18, UGT2B28, AIFM1, MTMR9, MTMR6, MTMR2, DEPDC1, RPL11, SYK, TFEB, SMCHD1, BCL10, ZNF777, BAZ2B, GDF15, GZMA, GZMB, PPP2R1A, NAA30, SNCA, RSRP1, CCS, PRR11,
RNF25, SLC11A2, PIWIL3, PIWIL2, FOXI3, DHCR7, PABPC1, PABPC4, IDE, DLC1, SERBP1, RGS20, RBM47, ADI1, PPP1CC, ZYX, PPP2CA, DDX18, VCPIP1, FASLG, TMEM115, TNPO3, METTL4, METTL6, PDPK1,
MYO18A, MYO18B, PYROXD1, PTK2B, IQGAP1, TOR1AIP2, STRN3, KDR, MVB12B, HSH2D, FAM47E-STBD1, TMEM170A, RPS27L, TEP1, TEX264, SH3BP1, GNB1L, CCHCR1, MAGI2, ZNF445, DOK1, HSPA9, SEPHS1, WDR62, ZPR1,
RPL22, TRIM39, FPGT-TNNI3K, NEDD4, ZMYM2, UTF1, APOBEC3C, CCNL1, PLCZ1, RD3, UFL1, UBXN2A, HOXC13, HOXC12, OTUD5, HTRA2, TPT1, PHF14, PHF13, APLP2, PUS10, DIP2B, CAPN7, CAPN3, PHIP,
FKBP3, PANK1, PANK2, ARVCF, NCKIPSD, EIF4E, USP4, GBP4, ARX, NOM1, PLPP6, MCRIP2, PUM3, HDGFL2, RIDA, JPT2, AARS1, TLE5, MCRIP1, SPINDOC, SARS1, RAMAC, PRUNE1, CEP43, COPS9,
CARD19, DNAAF4, CARNMT1, MRNIP, MARCHF7, MRM2, H1-4, H2AZ1, H1-2, MINDY4, ATP23, SEPTIN7, FBH1, POLGARF, H2AZ2, PHB1, PCNX4, H2AC14, CCN5, CYREN, INKA1, POU2AF3, NTMT2, SMIM29, TENT5B,
NUPR2, CIBAR1, CCNP, H2BW1, H2BW2, H2AC11, H2AC4, H2AC19, H2AC7, H2AC20, SMIM45, SRARP, SLC39A13-AS1, SLC67A1, UFSP2, CPEB3, TIMM44, HOXA10, PSMB6, EPB41L5, PCNP, OSR1, HIRA, POU4F2, MPC2,
NOTCH3, SLC25A31, GPC1, CSF1R, DCK, GTF2H1, FANCM, CTSK, POGZ, TP63, PYGO1, DCPS, LLPH, AMT, TICRR, RIPPLY1, ITGB6, NEIL3, ABCB6, ABCB4, HERC6, PTPN23, UBTF, CDCA5, COPS3,
PRDM5, GPN1, DDX25, ALKBH3, TEKT5, AKR1B1, SOD1, LYL1, RAB5A, CSRNP1, CBX8, CBX4, ERCC8, MTIF2, FAM20B, HOXD4, KLHL41, KLF1, PHGDH, SDE2, DGCR8, GET4, FTH1, SERPINB13, HDAC4,
CSTA, PMM2, MECOM, BRD4, SRRM2, SRRM4, ATP6V0A1, GGPS1, PDCL3, CHMP2B, KRT16, KRT10, HSPB8, PDCD6, PRPF6, ARL14EP, TMPO, USO1, TYRO3, TIMP3, NIFK, PIK3C2A, BLVRB, NOP58, NUF2,
CASC3, ITPKC, NONO, EPN3, ANKRD7, MYCN, PTPN4, PSMA5, UAP1, SDHA, SAE1, IL37, SOX30, UCHL1, PRELID1, HNRNPH3, TXK, POLK, PRCC, CTDSP1, MAP4K5, UPF3B, XPO5, XPO6, KAT2B,
RHOB, POLR1A, FAM81B, METTL21A, SETD9, TP53, TOP2B, DGKD, DGKE, CENPH, CENPE, STAP1, TENM4, ABCA6, GID8, TERF1, PRDM16, PRDM15, GRPEL1, ATOH1, LIMD1, DAXX, CRYGD, UBE2B, MGMT,
RNF7, LGR5, FERD3L, KIF2B, MCOLN1, TAF1B, CPSF6, DBF4, PKN1, TNFRSF8, THRSP, NDUFA9, BIRC3, ANKRD10, FBXO3, FBXO7, SH3BGRL3, OLFM2, BATF, RNF103-CHMP3, ZNF45, MEF2D, PAX8, NCOR1, TUBB4A,
UBP1, DUSP11, EHBP1, CASP6, PKP1, OSBP, EHD2, TRIM11, PPARGC1A, TRIM35, EPAS1, BNIP2, E4F1, CDH6, ECSIT, POLA2, PATZ1, NVL, STAM2, FNBP4, ATP6V1A, STK17B, SOX7, BTAF1, UQCRC2,
GJA1, FAM32A, SRF, SRI, ELAC1, EIF2D, DNAJC8, SERGEF, ERBB2, MED13L, NDUFS3, ZRANB3, DNMT3A, DNMT3L, SNRPF, ZNF174, RLBP1, GTF3C3, RPS11, TINF2, IRF8, TRIM65, CUL3, LDHAL6B, MAPKAP1,
POLR2D, ZIC1, CDK2, CDK6, PPIL3, SETDB1, DGUOK, ANLN, RANBP2, CCNT2, SLC9A1, TCF25, NARS2, POLD3, VPS54, THOC3, CEP131, RBM45, RBM48, RMND5A, ITPRIP, TRIP11, MSH3, MGLL, PACSIN2,
LSG1, LSM11, NOB1, GATA6, RPS27A, TAF12, FASTKD3, KAT6A, COMMD9, ADD1, JADE2, RAD18, ZCRB1, POLG2, ETAA1, STAT3, SGO1, MIDEAS, HIKESHI, MRPL58, SLF1, BLTP1, ACOD1, VXN, MAJIN

Set: Nucleus
A membrane-bounded organelle of eukaryotic cells in which chromosomes are housed and replicated. In most cells, the nucleus contains all of the cell's chromosomes except the organellar chromosomes, and is the site of RNA synthesis and processing. In some species, or in specialized cell types, RNA metabolism or DNA replication may be absent. (Gene Ontology, GO_0005634)
Link: http://amigo.geneontology.org/amigo/term/GO:0005634
